leukocyte activation involved in immune response
Mus musculus, Gene Ontology annotations

A change in morphology and behavior of a leukocyte resulting from exposure to a specific antigen, mitogen, cytokine, cellular ligand, or soluble factor, leading to the initiation or perpetuation of an immune response.

Identifier: GO:0002366
Parent terms: is a cell activation involved in immune response; is a leukocyte activation
Child terms with annotated genes: myeloid cell activation involved in immune response (67); basophil activation involved in immune response (3); macrophage activation involved in immune response (21); lymphocyte activation involved in immune response (158)
Aspect: biological process
Evidence codes: IDA direct assay; IEA electronic annotation; IMP mutant phenotype; ISO sequence orthology

Genes annotated directly (7):
- Clec7a (C-type lectin domain family 7, member a): involved in, IDA PMID:15845454
- Enpp1 (ectonucleotide pyrophosphatase/phosphodiesterase 1): involved in, IEA
- Enpp3 (ectonucleotide pyrophosphatase/phosphodiesterase 3): involved in, IEA
- Il2 (interleukin 2): involved in, IEA; ISO
- Rab44 (RAB44, member RAS oncogene family): involved in, IEA
- Sh2d1b1 (SH2 domain containing 1B1): involved in, IDA PMID:21149608
- Syk (spleen tyrosine kinase): involved in, IMP PMID:15845454

Further genes annotated to more specific terms (210):
Nmi, Ifna1, Nbn, H2-M3, Ifna5, Mrgprb1, Otud5, Il12a, Exosc6, Ifna9, Mlh1, Myo1f, Ifnab, Clec4d, Entpd7, Rnf168, Tnf, Rorc, Ly9, Vamp8, Rora, Snap23, Plcl2, Ifna13, Il12rb2,
Gnaq, Il21, Il33, Muc19, Anxa3, Exo1, Coro1a, Irf8, Mtor, Clec4e, Ifnb1, Men1, Lbp, Mrgprb2, Dock10, Trem2, Il6, Unc13d, Hspd1, Slamf6, Gata3, Adora3, Lgals8, Gpr15lg, Stat6,
Gm13283, Jak2, Cd19, Sema4a, St3gal1, Tnfsf18, Slc11a1, Ifnk, Lgals1, F2rl1, Lyn, Il4, Pla2g3, Batf, Plcg2, Ung, Chga, Irf9, Gm13275, Ercc1, Psen1, Slamf1, Scn11a, Il12rb1, Dock2,
Dock11, Gkn2, Stat4, Scnn1b, Ifna2, Eif2ak4, Gnai1, Lfng, Mdk, Il12b, Exosc3, Stx11, Cd74, Phf14, Spi1, Milr1, Havcr2, Spn, Hmgb1, Swap70, Kmt2a, Rps6, Msh2, Sanbr, Pou2af1,
Fcer1a, Stxbp2, Ifne, Xrcc4, Gpr183, Icosl, Gm13271, Nkx2-3, Fgl2, Aicda, Relb, Apbb1ip, Mfng, Cbl, Nfkbiz, Trex1, Ifna12, Tnfaip3, Pcyt1a, Ifng, Ptk2b, Kctd9, Dll1, Rnf8, Ifi35,
Ifna14, Stat3, Slc18a2, 6030468B19Rik, Fcgr4, Cd40lg, Ada, Ighe, Rab27a, Rasgrp1, Fcer1g, Adam10, Dnase1l3, Nkg7, Ifna7, Slfn2, Sbno2, Ifna4, Kit, Lcp1, Irf4, Gm13276, Eomes, Psen2, Lef1,
Cracr2a, Clnk, Ticam1, Tbx21, Gapt, Grp, Cx3cr1, Rag2, Nr4a3, Prkce, Ifna16, Btk, Taok3, Cd180, Pycard, Bcl3, Gadd45g, Msh6, Sema6d, Sucnr1, Dysf, Vamp7, Trp53, Ywhaz, Tgfb1,
Jmjd1c, Plxna1, Kars1, Il10, Cd244a, Cd300a, Abl1, Myb, Grn, Stxbp3, Cdh17, Ifna11, Itgal, Il6ra, Vamp2, Mrgprx2, Dnase1, Ifna6, Lig4, Cmtm7, Tyrobp, Il18r1, Tmem98, Tsc1, Itfg2,
Ccl3, Tlr4, Myd88, Pi4k2a, Cdr2, Icam1, Ifna15, Ccr6, Notch2, Itm2a
